microRNA set: YLPM1
Species: Homo sapiens
Database: miEAA, miRTarBase mature

microRNAs (2):
- hsa-let-7b-5p
- hsa-miR-222-3p
